positive regulation of t cell receptor signaling pathway
Homo sapiens, Harmonizome dataset GO Biological Process Annotations

Any process that activates or increases the frequency, rate or extent of signaling pathways initiated by the cross-linking of an antigen receptor on a T cell. (Gene Ontology, GO_0050862)

Link: http://amigo.geneontology.org/amigo/term/GO:0050862
Set type: biological process
Association: gene-biological process associations from curated gene annotations
Measurement: association by literature curation

Genes (7):
- ADA (adenosine deaminase)
- TRAT1 (T cell receptor associated transmembrane adaptor 1)
- TESPA1 (thymocyte expressed, positive selection associated 1)
- KCNN4 (potassium calcium-activated channel subfamily N member 4)
- LCK (LCK proto-oncogene, Src family tyrosine kinase)
- CCR7 (C-C motif chemokine receptor 7)
- PRKD2 (protein kinase D2)
